GO term: ventral midline determination
Species: Sus scrofa
Database: Gene Ontology annotations
Description: The regionalization process in which the area where the ventral midline will form is specified.
Identifier: GO:0007371
Parent terms: is a regionalization; part of ventral midline development
Aspect: biological process
Evidence codes: IEA electronic annotation

Genes annotated directly (1):
- SMO (smoothened, frizzled class receptor): involved in, IEA
